protein post-translational transfer of dolichol-linked oligosaccharide
Rattus norvegicus, Gene Ontology annotations

A N-linked protein glycosylation process in which the preassembled dolichol-linked oligosaccharide precursor is transfered co-translationally to an asparagine residue within the motif Asn-X-Ser/Thr of the target protein. This is mediated by the OSTB complex.

Identifier: GO:0180057
Synonyms: protein N-linked glycosylation via asparagine, post-translational; protein N-linked glycosylation via asparagine, posttranslational; protein posttranslational transfer of dolichol-linked oligosaccharide
Parent terms: is a glycoprotein biosynthetic process; part of protein N-linked glycosylation
Aspect: biological process
Evidence codes: ISO sequence orthology

Genes annotated directly (1):
- Stt3b (STT3 oligosaccharyltransferase complex catalytic subunit B): involved in, ISO
